# GO0019838 growth factor binding

Organism: Mus musculus
Source: miEAA, miRWalk GO mature

microRNAs (20):
mmu-miR-136-5p mmu-miR-149-5p mmu-miR-17-5p mmu-miR-181a-5p mmu-miR-200a-3p mmu-miR-200b-3p mmu-miR-200c-3p mmu-miR-206-3p mmu-miR-24-3p mmu-miR-29b-3p mmu-miR-301b-3p mmu-miR-30e-5p mmu-miR-34b-5p mmu-miR-370-3p mmu-miR-425-5p mmu-miR-429-3p mmu-miR-455-3p mmu-miR-503-5p mmu-miR-541-5p mmu-miR-9-5p
